Organism: Schizosaccharomyces pombe
Source: PomBase single-locus phenotype annotations

Genes whose perturbation gives this phenotype (2):
- plo1 (Polo kinase Plo1): plo1+ (wild_type, Knockdown, Western blot assay) PMID:20383139
- mud1 (UBA domain protein Mud1): mud1delta (deletion, Western blot assay) PMID:37615341

Further genes annotated to more specific terms (63):
pop1, hsk1, mga2, sre2, cdc11, cgs1, ubr1, cdc20, sck2, dpp2, krp1, rad9, cdc17, srw1, meu14, ste24, cds1, sid4, cpy1, pqr1, rad1, csn2, cul3, vtc4, swi1,
xpa1, cdt1, pxd1, pgp1, hst4, spo15, egd2, dsc2, vtc2, swi3, cut2, rad8, ddb1, tor1, gsk3, cut8, kex1, SPOM_SPCC70.04C, rhp18, cdc48, pcn1, rad3, rbd2, mcm4, sty1,
uve1, cdr2, csn5, rad13, sxa1, slx8, sxa2, rad17, skp1, ubr11, yps1, csn1, cul4

Phenotype: normal protein degradation
A cellular process phenotype in which protein degradation is normal (i.e. indistinguishable from wild type). Protein degradation, also known as protein catabolism, is any metabolic process that results in the destruction of the native, active configuration of a protein, with or without the hydrolysis of peptide bonds.
Identifier: FYPO:0002799
Synonyms: normal protein breakdown; normal protein catabolic process; normal protein catabolism
Parent terms: is a normal protein metabolic process
Child terms with annotated genes: normal protein degradation during vegetative growth (47); normal protein degradation during nitrogen starvation (7); normal protein degradation via N-end rule pathway during vegetative growth (1); normal protein degradation during mitotic S phase (3); normal protein degradation during mitosis (4); normal protein degradation during meiosis (4)
